Microtus arvalis: curated Gene Ontology annotations
Source: UniProt-GOA
Evidence codes: ISS sequence or structural similarity

mitochondrial inner membrane (cellular component, GO:0005743)
- MT-CYB (Cytochrome b): located in, ISS

mitotic chromosome condensation (biological process, GO:0007076)
- SMC4 (Structural maintenance of chromosomes protein 4): involved in, ISS
